Organism: Homo sapiens
Source: Enrichr library Rare Diseases GeneRIF Gene Lists
Set type: genes associated with a disease
Resource: https://www.ncbi.nlm.nih.gov/gene/about-generif

Genes (39):
ABCA4, ATOH7, BEST1, CERKL, CHM, CNGB1, COL2A1, COL4A1, CRB1, CRX, CTNNB1, CYP4V2, ELOVL4, F2, F5, FZD4, KIF11, LRAT, LRP5, MERTK, MTHFR, NDP, NR2E3, PDE6A, PDE6B,
RCBTB1, RDH12, RGR, RHO, RLBP1, RPE65, RPGR, SAG, TREX1, TSPAN12, TTR, TULP1, USH2A, VEGFA

Set: Hereditary vascular retinopathy
